Gene list: PMC7817781-Table 4.XLSX-Known Sites UP DOWN-GENE
Species: Homo sapiens
Database: Enrichr library Rummagene signatures
Study: PMC7817781
Set type: gene sets mined from supplementary tables of open-access papers
Resource: https://rummagene.com/

Labelled up (24):
AFAP1, AKAP13, ANKRD17, BAG3, CAD, CTPS1, DNMT1, EEF1D, EIF4B, EIF4EBP1, EIF4EBP2, FOXK1, JUN, LARP1, MAP1B, NUMA1, PCBP1, PDCD4, RPS6KB1, RSF1, SRRM2, SYMPK, TCOF1, UTP18
